Organism: Rattus norvegicus
Source: Alliance of Genome Resources disease annotations
Evidence codes: IEA electronic annotation

Associated genes (1):
- Papss2 (3'-phosphoadenosine 5'-phosphosulfate synthase 2): implicated via orthology, IEA based on PAPSS2 (Hsa), Papss2 (Mmu)

Disease: spondyloepimetaphyseal dysplasia, Pakistani type
A spondyloepimetaphyseal dysplasia that is characterized by short stature, short and bowed lower limbs, mild brachydactyly, kyphoscoliosis, abnormal gait, enlarged knee joints, precocious osteoarthropathy, and normal intelligence.
Identifier: DOID:0050812
Synonyms: BCYM4; brachyolmia type 4 with mild epiphyseal and metaphyseal changes; PAPSS2-RELATED CONDITION; SEMD, Pakistani type; spondylodysplasia and premature pubarche; SPONDYLOEPIMETAPHYSEAL DYSPLASIA, PAPSS2 TYPE
Parent terms: is a autosomal recessive disease; is a spondyloepimetaphyseal dysplasia; is a Growth Disorders; is a Precocious Puberty
